# posterior lateral line neuromast development (GO:0048919)

Organism: Danio rerio
Source: FishEnrichr library GO Biological Process GeneRIF Predicted zscore
Set type: genes predicted for the term from their co-expression with genes already linked to it

Genes (96):
acvrl1, adgra2, akt2, cad, cav1, ccdc80, cd2ap, cdh5, cemip2, cers2b, col12a1a, col12a1b, crabp2b, creb3l2, csrp1a, dlx3b, ednraa, efnb2b, egfra, elovl4b, eng, ephb4a, erbb2, fbn3, fn1a,
foxc1a, frem1b, fzd2, gatd3l, gna12a, greb1, guca1ab.1, hmcn2, hs3st3l, hspg2, igf2b, il6st, inhbb, inppl1a, itgb1a, jam3b, jupa, kdm6ba, kdr, kdrl, kitlga, klf6a, krt8, lama1, lamb1a,
lrp2a, lrp5, ltbp3, macf1a, mafba, mmp14a, mmp14b, mmp15b, mmp2, msgn1, musk, myo1cb, myod1, ndrg1b, net1, opn1lw1, opn4.1, pard6gb, pdgfra, pdgfrb, pdlim5a, pkd2, plod1a, prpf8, quob,
rho, rhol, selenon, septin9a, slc20a1b, slc26a6l1, slc4a2a, slc5a12, socs3a, spns2, spry4, srgap2, sulf1, tfap2c, tgfb3, tie1, vclb, wls, wnt5b, yap1, zbtb16a
